# glycosyltransferase activity

Organism: Macaca mulatta
Source: Gene Ontology annotations
Aspect: molecular function
Evidence codes: IBA biological aspect of ancestor; IEA electronic annotation

Catalysis of the transfer of a glycosyl group from one compound (donor) to another (acceptor).

Genes annotated directly (2):
- PGAP4 (post-GPI attachment to proteins GalNAc transferase 4): enables, IBA; IEA
- EXTL3 (exostosin like glycosyltransferase 3): enables, IBA; IEA

Genes annotated directly: enables, IEA (78):
GCNT2 PIGZ PARP2 LFNG PARP11 MGAT4A CHSY1 ALG1 PARP9 EXT2 XYLT1 LOC716161 EXTL1 GXYLT2 QTMAN B4GALT5 PARP14 B4GALT3 GCNT4 LOC114680148 PARP4 GYG2 GYG1 GCNT7 ZC3HAV1
PARP1 B3GLCT MFNG POMGNT2 ALG11 B4GALT4 FUT8 GLT8D2 B4GALT1 ALG9 EOGT PARP16 TIPARP PARP12 RFNG PARP15 PARP3 LARGE2 B4GALT2 B4GALT7 B4GALT6 FUT7 CHPF TNKS2 EXTL2
LOC717978 ALG12 POFUT3 GLT8D1 TNKS GCNT3 PKM POFUT4 GLT1D1 FUT9 GXYLT1 PARP10 XYLT2 MGAT5 OGT MGAT4B GCNT1 ALG2 EXT1 LARGE1 PARP8 YAF2 PARP6 PIGB XXYLT1
PIGA UGCG A0A5F7ZJX0

Genes annotated directly: enables, IBA (6):
MGAT3, GLT6D1, B3GALT9, B3GNT5, A3GALT2, B3GALT4

Further genes annotated to more specific terms (169):
A0A1D5Q1A9, A0A5F7ZUL7, A0A5F8A7H3, A4GALT, A4GNT, ABO, AGL, ALG10, ALG13, ALG3, ALG5, ALG6, ALG8, ANKRD66, APRT, ART1, ART3, ART4, ART5, B3GALNT1, B3GALNT2, B3GALT1, B3GALT2, B3GALT5, B3GALT6,
B3GAT1, B3GAT2, B3GAT3, B3GNT2, B3GNT3, B3GNT4, B3GNT6, B3GNT7, B3GNT8, B3GNT9, B4GALNT1, B4GALNT2, B4GALNT3, B4GALNT4, B4GAT1, C1GALT1, CHPF2, CHSY3, COLGALT1, COLGALT2, CSGALNACT1, CSGALNACT2, DPM1, DPY19L1, DPY19L3,
DPY19L4, EPM2A, EXPH5, F7H566, FUT1, GALNT1, GALNT10, GALNT11, GALNT12, GALNT13, GALNT14, GALNT15, GALNT16, GALNT17, GALNT18, GALNT2, GALNT3, GALNT4, GALNT5, GALNT6, GALNT7, GALNT9, GALNTL6, GBA1, GBA2,
GBE1, GYS1, GYS2, HAS1, HAS2, HAS3, HEXA, HEXB, HPRT1, LACC1, LALBA, LOC699789, LOC704947, LOC709132, LOC709234, LOC720405, LOC722582, MGAT1, MGAT2, MGAT4C, MGAT4D, MGAT4E, MGAT4F, MGAT5B, MTAP,
NAMPT, NDUFA9, NEURL4, PIGM, PIGP, PIGQ, PIGV, PLOD3, PNP, POFUT1, POFUT2, POGLUT1, POGLUT2, POMGNT1, POMT1, POMT2, PPAT, PRTFDC1, PYGB, PYGL, PYGM, QNG1, QPRT, QTGAL, QTRT1,
QTRT2, RALGDS, RXYLT1, SIRT2, SIRT4, SIRT6, ST3GAL1, ST3GAL2, ST3GAL3, ST3GAL4, ST3GAL5, ST3GAL6, ST6GAL1, ST6GAL2, ST6GALNAC1, ST6GALNAC2, ST6GALNAC3, ST6GALNAC4, ST6GALNAC5, ST6GALNAC6, ST8SIA1, ST8SIA2, ST8SIA3, ST8SIA4, ST8SIA5,
STT3A, STT3B, TMEM260, TMTC1, TMTC2, TMTC3, TMTC4, UGGT1, UGGT2, UGT1A1, UGT2A3, UGT2B33, UGT2B9*2, UGT3A1, UGT3A2, UGT8, UMPS, UPP1, UPP2

Identifier: GO:0016757
Synonyms: transferase activity, transferring glycosyl groups; transglycosidase activity; transglycosylase activity
Parent terms: is a transferase activity
Child terms with annotated genes: UDP-glycosyltransferase activity (134); sialyltransferase activity (21); hexosyltransferase activity (180); pentosyltransferase activity (58)
